ubiquinone biosynthesis complex (GO:0110142)
Mus musculus, miEAA, GO Annotations indirect mature

microRNAs (4):
mmu-miR-338-3p, mmu-miR-615-5p, mmu-miR-3089-5p, mmu-miR-1195
